CAV2
Homo sapiens, miEAA, NPInter mature

microRNAs (66):
hsa-miR-101-3p hsa-miR-1236-3p hsa-miR-1301-3p hsa-miR-1304-5p hsa-miR-130a-3p hsa-miR-130b-3p hsa-miR-141-3p hsa-miR-144-3p hsa-miR-148a-3p hsa-miR-148b-3p hsa-miR-149-3p hsa-miR-152-3p hsa-miR-185-3p hsa-miR-18b-3p hsa-miR-200a-3p hsa-miR-200b-3p hsa-miR-203a-3p hsa-miR-205-3p hsa-miR-2052 hsa-miR-2054 hsa-miR-218-1-3p hsa-miR-221-3p hsa-miR-222-3p hsa-miR-24-2-5p hsa-miR-299-3p
hsa-miR-301a-3p hsa-miR-301b-3p hsa-miR-3065-3p hsa-miR-3135a hsa-miR-3140-3p hsa-miR-3164 hsa-miR-3201 hsa-miR-369-3p hsa-miR-374a-3p hsa-miR-374b-3p hsa-miR-379-3p hsa-miR-410-3p hsa-miR-411-3p hsa-miR-4253 hsa-miR-4300 hsa-miR-449c-3p hsa-miR-450b-3p hsa-miR-454-3p hsa-miR-495-3p hsa-miR-511-5p hsa-miR-520d-3p hsa-miR-548c-3p hsa-miR-548l hsa-miR-548m hsa-miR-548n
hsa-miR-556-3p hsa-miR-589-3p hsa-miR-615-3p hsa-miR-631 hsa-miR-633 hsa-miR-647 hsa-miR-656-3p hsa-miR-7-1-3p hsa-miR-7-2-3p hsa-miR-760 hsa-miR-876-3p hsa-miR-891b hsa-miR-920 hsa-miR-92a-2-5p hsa-miR-96-3p hsa-miR-99a-3p
